Organism: Homo sapiens
Source: Harmonizome dataset Klijn et al., Nat. Biotechnol., 2015 Cell Line Gene Expression Profiles
Set type: cell line
Association: gene-cell line associations by differential expression of gene across cell lines
Measurement: gene expression by RNA-seq

High expression (1266):
FGFR1OP2, KLHL42, STK38L, TM7SF3, STK32C, MED21, IFT140, INTS13, CCDC91, MRPS35, REP15, DRC1, SMCO4, SLC6A6, ITPR2, COPB2, VMA22, VIL1, GPT2, PLS1, NRN1L, UGDH, MIR4750, NAXE, CEP63,
SACK1E, PYCR1, NTHL1, CDC34, ADRM1, CHCHD5, LZTS3, LRRC27, AKR1C3, MAFG, PGD, SLC67A1-AS, MGAT4A, ACTR1B, RHBDL1, ROM1, NARF, GPR157, TAS1R3, PNPLA7, RABEP2, ABCB6, COG7, MAPRE3, WDR24,
MTLN, GALK1, HIP1R, HGD, SELENOS, BCAT1, CELF3, MAFG-AS1, NUDT14, TALDO1, RPH3AL, TRIM68, CD99L2, RAB3GAP1, NSF, LDLRAD1, TMED6, CNNM3, SIRT2, MSRB1, CENPBD1P, TRAPPC9, RAP1GAP, CIB2, PPFIBP1,
TATDN2, CGNL1, G6PD, CACNA1H, PIK3CB, STK16, RAB40C, ARHGEF10L, ZNF768, KRAS, SLC67A1, BAIAP3, EAF1, ZNF629, TFCP2L1, MVD, ZNF710, GSR, ADI1, OSGIN1, TSPAN7, MON1B, CIDEC, ZNF622, ZNF746,
RASA4, DNASE1, RASA4B, ETFB, DNAJC12, DNAJA2, TM2D3, ETFRF1, GEMIN8P4, NRF1, CIAO2B, KHK, SFXN5, MRPL53, TBC1D8B, TMUB1, SLC33A2, IRF2BP1, ATP2A3, CABYR, HMGB3, LOC100506922, ATG4A, TBX10, NAAA,
GORASP2, TPRN, CPPED1, FTL, PEDS1, RUNDC3A, CD99, SLC29A4, IQSEC1, LSS, ANAPC11, BCAN, UNKL, SEC23B, CHRM4, SCRN3, RDH12, NEURL1, LHPP, SYT7, CDIPT, ADGRG1, PRADC1, TMEM198, PLA2G4C,
CYBA, ACTL10, GLTPD2, HDIP1, SFT2D3, ZNF77, AACS, SRXN1, DMPK, SLC4A11, SPPL2B, HDAC11, SPNS1, RNF40, TMC2, PDXDC1, HSD17B7, JAGN1, CPLX1, MMAB, UBR3, ZNF775, DLL4, NUDT22, PTPRN,
REPIN1, VHL, TTC32, RAB3B, PEX14, CDK5RAP2, CHRD, FAM199X, GRIP2, MVK, C2orf15, VWA5A, SELENOI, COX6A1, LOC145837, ALDOA, TRIM47, RELL2, DGKQ, SCLY, EXOC3L1, ANAPC13, SOAT1, FKBP9, SEZ6L2,
LFNG, C5, C18orf32, FUT1, DIPK1B, SETD5, KATNIP, ID2, SPATA2L, SCAMP5, SSPN, CDK5RAP1, LARGE2, DOCK6, FSCN2, ASPHD1, ACE, TBC1D10B, DCTN5, PLCB1, PLEKHG5, WBP2, PPP6R1, LINC01134, NIPSNAP1,
ATXN7L3B, AKR7A3, CHRNB2, ZMYND15, TUBA4A, CD302, SLC67A2, KIF3B, FCGBP, MEN1, PDCL, TGFB3, FECH, PLCXD1, TAMALIN, SMYD3, SH2B1, LOC654342, RAPGEF4, IDH1, UBL4A, USP37, RAP1GAP2, FZD5, GTF3C1,
SLCO3A1, MADD, MRTFB, GSE1, MBD5, SLC12A7, TMEM38B, LNX1, GPX2, GPT, ETNK1, MSMO1, LOC100289361, DDC, PREB, UBE2F-SCLY, AJM1, HILPDA, HMBS, SLC38A10, BPHL, CNKSR3, S100A5, TADA3, ICA1,
COMTD1, CMAS, PHKG2, TBC1D17, SRC, ANKRD17, DIP2A, EMC10, PSMD10, MARVELD3, HAGH, CXCL16, ALDH9A1, SLC35C1, BTBD3, HSD17B14, COX8A, FMO5, MEGF9, VPS35, KEAP1, FDPS, OSBPL2, GPD2, ANG,
BACE1-AS, TSG101, KIF16B, IL17RE, FAAH, ZNF511, ELMO3, MAP4K2, SAP25, NOL3, SIDT2, TPSG1, NDRG1, LOC113230, MINDY1, STARD10, PGAP6, SMIM20, CMTM4, MIF4GD, KRTCAP3, CBX8, FBXL9P, PANX2, PCIF1,
ZNF200, PSPH, ZNF513, FBXL16, RBCK1, PAGR1, CIAO3, NAA60, ERCC4, COX5B, GARIN5A, POLR2J4, SCG2, GRAMD2A, USP20, PAIP2B, SLC30A3, CSTPP1, HNF1A, PGP, YIPF4, BCAS3, KMT5C, CANT1, ATP8B1,
NRSN2, CCDC154, VCF1, PUSL1, ZNF821, QPRT, RIMKLA, KIAA0232, XPO6, ASB7, ARHGEF16, FOXK2, CA11, H19, LGALS3BP, FASTKD4, MRPS34, CPE, TLE5, GSDMA, NADK, UBOX5, DUSP19, RNF103, ADGRF3,
MCF2L, LOC100049716, LRP5, RUSF1, MPZ, HLA-H, BAZ2B, PAM, VRK3, LOC100133286, JMJD8, KLB, ATG4D, AKR7L, POLR3E, IWS1, GSTA4, KCNH2, CBR1, NAA20, ABHD2, DTD1, TMEM205, SPATA20, CAPN10,
SPTY2D1, SLC25A44, KDM7A-DT, VGF, ELAPOR1, ACAP3, FERMT3, RNASE4, LOC100505549, TKFC, ANO9, SRD5A1, CERS6, BACE1, TNFRSF25, CAGE1, SNX29, KLHL25, RANBP2, BOLA1, CLSTN3, WNT4, EPOR, COQ9, PC,
GRIN2C, CRELD1, SLC5A2, DISP2, RUSC1-AS1, GNG4, VMO1, SKOR1, C20orf144, DRP2, CCNJL, RTKN, MAPRE2, CAMK2D, TRIM16L, ANKRD39, MRPL17, CEP126, ACOT8, MRPS5, RNASEL, FRY, TMEM141, RIC8B, FADS2,
MXD4, SMIM22, CSNK1D, LINC01431, SHTN1, SEC13, SEC11C, BRI3BP, NPTN, SYP, GNG3, ROGDI, CGREF1, VWA1, MIB2, LMBRD2, VAV2, TP53I11, LRRC28, CNOT11, TSEN54, GCLM, LAT, NAIF1, STX1A,
GRAMD4, RAB4B, HADHA, CRADD, ACVR1, GPR162, JAKMIP3, EGFL7, POLD2, ORC6, AARS1, FANCF, ZNF48, TMEM182, PTRHD1, GRIN1, JMJD6, MGST3, TM9SF4, MISFA, PANK4, MLLT11, TIRAP, NRBP1, TBC1D8,
KIAA0513, DLGAP4, IL17RC, FAM222A, DRC12, ZSWIM5, STUB1, TMEM80, PHF8, GABARAPL2, APRT, FRK, FAM174B, C17orf58, RAB3D, TMED4, MIR4800, YIPF6, FBXL19-AS1, GAA, FAM3A, RPS19BP1, BMAL1, HTATIP2, CMIP,
BIN1, UBE2D4, TTC39C, ASTN2, OGDH, SLC25A25-AS1, RPTOR, HTATSF1P2, TRIM54, NCK2, CHCHD2, ABCC3, GMDS, MPG, BABAM2, LYSMD1, SPIN4, KIF13B, MTHFR, TEX2, CUEDC1, OXLD1, TOB1-AS1, EPHX1, ZDHHC9,
DHCR7, LINC01816, EIF4EBP1, TBC1D16, GPI, IST1, MAGIX, SLC10A5, TOLLIP, F11R, MARVELD2, ATRAID, ATE1, HDDC3, PPM1E, CA9, ANKRD36C, SBF2, POTEF, LRRC8B, GIPR, GCHFR, MINK1, WDR45B, ATP6V0D1,
GTPBP6, MAP3K2, FBRSL1, AP3D1, ZNF771, C19orf25, TBC1D13, REEP6, NXPE3, VWA5B2, GNAO1, SLC39A5, GULP1, RNF187, LINC00957, KIF1B, ZNF703, NCOA1, DGUOK, BSCL2, LOC100129046, ETS2, FGD5-AS1, SERGEF, IL10RB,
KIF26B, ZNF516, DNM1, LYSMD4, GMDS-DT, SCFD2, ATP5MC3, ATG9A, CIAO1, FAHD2A, H1-0, TXNRD1, ZSWIM1, MCRIP2, SOX13, TMEM127, RAB3IP, ID2-AS1, SMIM26, OTULINL, JAG2, NR4A2, C2CD5, ABCA3, WDR59,
COA5, IDNK, PIGS, UQCC2, PRR14, PLPP2, LINC01003, HPD, ENDOV, OSBP, ZSWIM3, MTX1, RGS12, TSTD1, HES6, TUFM, ST6GALNAC4, OCIAD2, COQ5, RGL3, BHLHE41, SRCIN1, SLC8A2, NIPSNAP2, SYN1,
TSHZ1, LOC100652768, ATP6AP1, PDXDC2P, VAC14-AS1, ANKEF1, GUSBP1, DAGLA, SPATA17, MPC2, NNT-AS1, CCSER2, RAB26, AMPD3, CMBL, SIGIRR, ZSCAN2, METTL25B, FBXL19, PEX16, SPR, FBXO21, CHST5, CBFA2T2, AURKAIP1,
TMEM41B, NIT1, PELI2, CLN3, ZNF688, SLX4, ITPA, MLXIP, NUDT16L1, INO80E, ARPC4, PIR-FIGF, KIAA1671, HACD3, KLHL41, ERO1B, ARHGAP1, ATAD3C, LINC00963, ASRGL1, LINC00910, HCN3, PARD6A, NHLRC4, PIR,
DPM3, EPS15L1, MPC1, CALM3, ME1, PRSS53, CLU, SPTBN4, DUSP8, DBNDD1, SAPCD2, ISG20, PIGP, ATP6V1B1, NPC1L1, ISOC2, SNAI3, FAR2, SHF, MED25, NUDCD3, LOC100507291, MAPK8IP1, BMAL2, LOC100132731,
LCMT1, NT5C3A, UNC79, KIAA2013, PSMB6, COA1, CIDECP1, ARFGEF3, TMEM151A, AVL9, OCRL, ARFIP2, PPP1R7, TM7SF2, C17orf100, RAB11A, FURIN, BICDL1, LOC100507002, ZNF408, STARD7, ZNF687, GET1, PALLD, ENTPD6,
ASXL2, GDI1, PXMP4, VPS37C, CDKN2D, UEVLD, MAP3K5, TMEM14A, VEGFB, PPP1R26, TMEM175, TAFAZZIN, GSPT1, GALK2, DNALI1, GAREM1, ZBTB7B, SLC36A4, SPIRE2, RALGPS1, CC2D1A, GPR35, USP27X-DT, OGFOD2, NPRL3,
ZBTB48, ADORA2A, PRG4, RAB40B, AGPAT2, LOC100128105, MED16, HSPA1A, SNRPA1, SEPHS2, STXBP5L, SP4, NT5C, SHLD1, LOC643072, DPP3, FGGY, DIPK2A, WFIKKN1, REM2, CAPN5, ASNS, AMACR, SNURF, OAZ2,
PRPS1, SCNN1A, CHMP1A, DHPS, COG4, UBE2J2, DLG2, TRPM2, TMEM86B, SNRPN, MAML3, BSN, CABP7, DSP, GUCY2C, DYNLRB1, TICAM1, UCK2, TEC, ARF2P, ZCCHC14, MMP11, STK35, NECAB3, PIGU,
ZC3H6, RPL17-C18orf32, DPAGT1, LINC00926, PIGN, SBK1, STIM2, PPP3CA-DT, PPFIA3, CARS1, CHMP2A, GHITM, EGF, FBXW5, TMEM65, PCBD1, ENO1-AS1, SLC1A5, LMTK3, LOC100506286, MIAT, ATXN2L, B4GALT3, IMPA2, ELF4,
PRSS27, LAMTOR2, HSPA1B, TMEM184A, RNF44, HIRIP3, PMF1, SOWAHC, CACFD1, CCDC183, PLEKHB1, ESPN, C1QTNF3-AMACR, CHD6, MYO7A, ELOVL7, LOC283335, AP1G1, NDUFAB1, PDE2A, CORO7-PAM16, MANBAL, FAM168B, GDF15, SLC12A8,
HSPA1L, NME3, RTL8A, DNMT3A, MGST2, HDAC4, TRPT1, CEP20, DEDD2, GDPD1, SYCE1L, SCRN2, KCTD5, POLR3K, TGFBRAP1, YPEL2, ESRRA, UQCC3, TSPAN13, TOMM40L, KAT8, ECSIT, RNF213, MTCL3, NAPB,
MATCAP1, WRAP73, LOC100294362, PARK7, FCSK, MANSC1, MAP1A, UGGT1, POLD4, RAG1, UBE2Q1, DEF8, GCA, GLIPR1L1, RNF32-DT, TBC1D1, MYPOP, C2orf68, TECPR1, TUT1, CHMP4B, RAB37, CHN2, ACMSD, CEP70,
UBE2K, RINL, SCAND1, SLC22A23, CDC25B, NARS1, SNN, SEPSECS-DT, DCTN1-AS1, OAZ1, PKIB, DSTNP2, AP2A1, RTN4RL2, TTC39A, MAPK8IP2, FOXO4, SNRNP35, SLC19A2, RPUSD3, TRIM44, GPR3, BABAM2-AS1, PMF1-BGLAP, MTMR9LP,
CHRNA3, CHFR, CENPS-CORT, ZNF205, DOP1B, PPP4C, NR1I3, RNF26, RSAD1, FRG1BP, CGN, MYADML2, MARCHF1, ABHD1, ENKD1, MTHFD2, GGT7, P2RX4, ONECUT2, RAB17, CRIPAK, TTYH2, KLHL36, LSM7, COQ8B,
CCDC40, SNAI3-AS1, SUCLG1, SLC35E2B, DLL3, PSD, TMCC1, BORCS6, ERN1, TLK2, DDX19B, SPTB, STK39, CCDC159, PCBP1, RTN2, SDCBP2-AS1, TTC33, TSNARE1, PAFAH2, NELFA, SGK2, HMGCS1, PKP4, DCXR,
SMA4, TJP3, HS1BP3, KCTD17, SCN8A, PTPN3, EEF2K, RAB21, TSPYL2, FBXW7, SNRNP25, LLGL2, SPAG4, DNAJC27-AS1, CARHSP1, MFSD6, CAMK1D, OXNAD1, LOC93622, TCP11L2, ABLIM2, SMG7, SLC4A2, HLA-G, DENND1C,
FLYWCH2, RPL13P5, COPA, SCARB2, CYB561, TASP1, PTGR3, EMC3, CHRNE, ANKRD19P, TMOD2, C12orf75, EIPR1, CIAPIN1, PAM16, MEF2D, ZNHIT2, COX17, FREY1, LINC02210, ODAD3, GRIN3A, CHID1, GALNT18, ZC3HAV1L,
THAP7, UCP2, HLA-J, TMEM187, HIPK2, HSD17B8, VPS4A, RBM47, NT5C1B, TUBB2B, STXBP2, MKKS, TMEM52, MOB2, DAPK3, SLC25A25, ISG15, MIR937, CCDC126, SLC11A1, GNB1, FGFR1, RGS16, RTN4, UNC13B,
ZNF646, B3GAT3, MAP2, CCM2, VPS54, MARK2, SURF4, BCKDHA, MIDN, WNT9A, ANO7, AURKC, ZNF524, INSIG1, FAXDC2, DCAF7, FLVCR1, RDH14, SLC18B1, DNAJA3, ALDOC, MAPK3, NQO1, RNF208, SLC50A1,
FRRS1, UBE2I, TNFRSF11A, CARMIL2, C8orf82, RASA4CP, CORO7, PPM1B, KDM6B, AGFG2, ST6GAL1, SCRIB, PRKAR1A, SLC37A4, ZDHHC13, SYT2, MRPS14, GLYCTK, PAXIP1-DT, HLA-A, BRK1, AMMECR1L, ZC3H7A, FUT2BP, NT5C1B-RDH14,
LAMTOR4, PCLO, PLA2G6, PRR13, THAP4, HS6ST1, FUT2, FAM234A, EEIG1, POLN, CTBS, CAMK2B, UBFD1, SPATA13, DOLPP1, LAT2, MICAL2, RAB1A, HID1, VPS4B, CENPB, FAM174A, DECR2, MPP7, KPTN,
RAB35, CCDC162P, GPR108, LOC648987, JAM3, UBC, LIN7B, SYNM, NBEA, CYP51A1-AS1, TAMM41, SLC45A4, BCL9, RNF157-AS1, UCK1, NDUFV3, PDPK1, KDM7A, METTL13, STEAP3, INO80B-WBP1, ZNF764, PDIA3P1, CASKIN2, SDHAF2,
FRMD3, C16orf86, SULT2B1, IFRD1, DUSP4, DNAJC6, ZNF747, VPS16, ZER1, NPDC1, INO80B, PRKAB2, CORO1B, CLIP2, XBP1, EMP2, FLJ21408, EBP, LOC100287944, OST4, SARAF, TSSC4, TLR9, MIR210HG, CENPS,
MAP7, ZC3H18, ACBD6, CD99P1, DYRK2, CELF6, APPL2, RYK, TMED8, DNAI7, BANP, SGF29, WDSUB1, MRPL12, ABCA2, NDUFA3, ST14, BLCAP, CD24, LITATS1, DHRSX, UNC5CL, MRPL23, C9orf152, YIF1A,
ATF2, TCIRG1, DENND1A, ATP6V0A1, ENO1, LMAN2L, CCDC87, CAMKK1, OS9, STIP1, HNRNPUL2-BSCL2, CACNB3, FCGRT, PIGC, NMRAL1, TMEM53, SCML1, HSD3B7, PIM3, STOML1, LMNTD2, CLDN4, MAN1A1, AP1B1, SLC9B1,
ATF4, GFPT1, TMEM179B, SHISAL2B, CASZ1, CHLSN, MED18, ZSCAN31, P2RX6, FBXL14, SEMA6A, ATP1A3, SELENOW, LMTK2, DENND4A, NLRX1

Low expression (343):
NPM1, CLK4, ULK4, MIR4271, KPNA4, OGA, BCAS2, BOD1, RHOA, DDX20, GNL2, RPS15AP10, RLF, LOC493754, RPL7, FBXW11, SLF2, SPACA9, APOBEC3F, CENPQ, RTRAF, CHSY1, STXBP3, RETSAT, RMP64,
QARS, NPHP3-ACAD11, DIS3, NOC3L, PKD2L2, C3orf62, UBLCP1, DNAJC9, IKBKE-AS1, R3HCC1L, MAT2B, POPDC2, USP19, ZNF684, NVL, LMLN, TMSB10, MRPL47, MTERF3, CRBN, CAPZA1, SNX6, ATG14, SHOC2, YTHDC2,
CBX3, TBC1D23, PSMC6, PABPC4, RASA2, COPS5, USP16, CSDE1, LCAT, FAM13B, CCDC66, DNAJC2, USP4, LSG1, QRICH1, ZRANB2, SMC4, GNAI3, UBA3, SLC12A4, PHTF2, SHLD2, NPHP3, SNORD6, USP1,
NIN, ORC3, SAR1A, SARNP, RPL26L1, TYMS, TEFM, PBX4, WAPL, MSL3, THOC1, ZRANB2-AS1, LRRC40, KATNAL2, CCDC71, PCGF6, TFAP2E, KIF7, KCNAB3, SLC41A1, AP2M1, MCPH1, NSA2, PTPN2, FRMD6-AS1,
SNRK, EIF3E, RNF145, SACM1L, NUP54, CKAP2, RNF19A, ZNF354A, FERRY3, NODAL, HELLS, EIF2S1, FBXL3, NKX3-1, SPIDR, RB1CC1, DNAAF1, NAPG, CEP43, UTP15, MRPL3, ATP5PB, AANAT, DGLUCY, CNEP1R1,
COPS2, SNORA29, RBM3, POLR1E, ERI1, MCM4, CEP192, VESTAR, HNRNPA1, ZNG1F, MTMR10, VCPIP1, SMYD2, SLC25A36, VIRMA, SNORA63, RABGEF1, NACA, A1BG-AS1, MORC3, SBSPON, ALDH4A1, C3orf38, SMCHD1, USP15,
MTDH, RBM25, USP14, UBTD2, PRPF38B, PRPF39, ARMC1, SPATA9, PIAS2, ATRIP, PRIM2, LRRC70, NDC80, DCUN1D1, DCLRE1B, RBMS2, TYW3, ABCB10, LDLRAP1, PSMD6-AS2, OAF, UBE3A, IFIT5, NT5C2, HECTD1,
STING1, AMMECR1, VPS50, LRIG2, MYH3, SNORD19, TRAPPC6B, KIF20B, KLHL10, STS, ZNF180, CLEC2D, CSPP1, SNORD20, REC8, LOC644936, NUDCD1, ESYT1, SMU1, STK10, DONSON, TYMSOS, ADARB1, NEMF, AP4S1,
CDV3, PSMG2, SEPTIN6, MIOS, MTCL1, LOC100268168, TOE1, TMEM87A, CEP162, APOLD1, THSD1, MIR4695, SRSF11, SNORD36B, RPP30, GDAP2, CLMB, KRABD4, ZNF497, CLK1, ZNF181, ATXN7, PPT1, RIOK2, PUM3,
PIBF1, CREBRF, SHQ1, XPNPEP1, SNORD96A, PIERCE1, MRPL39, SP1, ERGIC1, IFFO2, YBX3P1, RSPO1, RPL23, PCM1, ERBIN, ATP1B3, SLF1, RAP1A, MT-TD, PPP2R3C, RPGRIP1L, CYP27A1, IL20RB, NOD1, TTC1,
FAM107B, AKAP3, RNF130, TAF1B, RBM5-AS1, HAUS6, FLJ37201, WDR11, SNORD73A, LOC100506499, SNORA62, RPL11, STAG1, GTPBP8, PRKDC, RPL10A, TREX2, ZNF527, RPL41, RPS6, SNORA14B, ETF1, SNORD50B, HMGN2P46, SETD2,
SYCE2, RAD18, ZNF567, ATP6V1G2-DDX39B, ST7L, LARP7, ZBED8, DDX39B, SNORD95, THG1L, RIC1, TRDMT1, RECK, USP46, MATR3, KIF11, HIF1AN, TMBIM1, ZNF596, CBY3, ZNG1A, ZFYVE16, DRC8, SUV39H2, LCA5L,
EFNA4, CHAMP1, FAM86JP, SMC5, NID2, N4BP1, IPO5, HOMER2, CTPS1, IPO11, SNORD78, NEXN-AS1, ZNF260, SNORA13, ZNF561, ENOSF1, GPR75-ASB3, GABPA, RNF38, ARMC8, PLP2, SLC30A4, ZNF354B, HTR7P1, UTP6,
SNORA4, PSMD6, ACAD11, PPP4R2, WTIP, NMD3, SSR4P1, ZBTB8A, CCT6A3P, PYROXD2, CDC23, CCNE1, NEMP1, SMNDC1, KIAA1143, ARL8B, CMSS1, SPDL1

Gene list: BEN
Human lung carcinoma; established from the supraclavicular tumor cells-containing lymph node of a 71-year-old man with poorly differentiated carcinoma of the lung. (BRENDA Tissue and Enzyme Source Ontology, BTO_0000253)
